Disease: immunodeficiency 28
Species: Homo sapiens
Database: GenCC gene-disease validity submissions
Identifier: MONDO:0013953

Genes (1):
- IFNGR2 (interferon gamma receptor 2): strong (autosomal recessive, Labcorp Genetics (formerly Invitae)) PMID:23161749 PMID:25135595; strong (autosomal recessive, PanelApp Australia) PMID:15924140 PMID:18625743
